# EFE184

Organism: Homo sapiens
Source: Harmonizome dataset CCLE Cell Line Gene Expression Profiles
Set type: cell line
Association: gene-cell line associations by differential expression of gene across cell lines
Measurement: gene expression by microarray

High expression (291):
AVPR2, TIMCC, CNGB1, LOC100268168, DBNDD1, DEFB118, PLEKHM2, LOC388882, NME6, AKAP3, PTCH2, MOAP1, LINC00113, CCDC83, RSPO4, TREML1, APOL5, SPNS1, TPRA1, OGFRL1, LOC440981, THBS3, FSCN3, VNN1, SPSB2,
LOC100506319, CCM2L, PCAT6, LYSET, KIRREL3-AS3, GPX5, SIRT5, C10orf53, KCNS1, TMEM277P, KRTCAP2, HGC6.3, MMP24, TAS2R16, FOLR3, C3, LINC01547, FNDC9, SPATA31G1, TULP2, CA3, GJB4, LCN1, CCL19, KLLN,
KRABD5, CENPBD1P, LOC100506470, NOC4L, LOC51145, CACNG6, TMIE, LOC100129935, SLC28A2, OPRPN, TMEM95, RPL13AP17, HTR3B, ADM2, TBKBP1, FBLIM1, EXOC3L4, STX4, TAS2R38, LACTB2, CCDC59, C9orf163, C8B, SLC35F5, NALF2,
LOC100499194, POLR3C, SLC4A1, CHST8, PDE1B, MNX1, RIPK2, RFK, RBCK1, IQCF5, CIROZ, COQ10A, KCNH4, GPR31, SPATA32, ZNF354A, ARHGEF15, DARS1, RAB3IL1, IL18, CLBA1, NEURL3, POM121L2, IDO2, ZNF239,
SURF1, TIMM9, INHBE, SLC35F6, HOXB1, LOC100506125, CCSER2, LOC100505515, CARD9, IL17C, DRC10, PDE6A, DELEC1, SCGB3A2, ANKRD2, CNPY2, CAMKK1, CLIP4, TMEM252, DRD5, SMG1, MPL, PDZK1IP1, LRRC52, PITX2,
USP29, AGXT2, COLEC10, TRNP1, LINC00163, MRPS33, SNHG11, HPYR1, NEURL2, TEKTL1, GUCA1C, IDO1, C20orf141, PLTP, FBRS, OR5I1, SPOCK2, GPR143, OR1D2, INSL6, MTIF2, NUTM1, NID2, ASCL3, CLEC4E,
TRAV30, C6, ATP8A2, CCL20, LOC339666, TSPAN16, MAB21L3, L1CAM, RAPGEF3, LOC100130987, CTRC, SNX6, CFB, ZNF556, LHX1, SLC25A34, SYT14, PXDNL, YIPF4, KIR2DS4, AQP7, CLEC4GP1, NHLRC4, GNPDA1, CCL25,
CABP4, METTL27, EXOC3L2, LOC100130264, SOD2, IGDCC4, LOC100507562, KCNE2, GH1, SOX21, APLNR, WDR45, STUM, SLC26A2, RGR, BCKDK, MAL, AGPAT2, IDI2, NEUROD6, SPON1, PCK2, RNASET2, BTNL3, SLC26A7,
RNMT, SLC49A3, PTPRT, ARSA, DNMT3B, GNAO1-AS1, ZNF768, PLCXD2, SLC30A2, DEF8, DTX2P1-UPK3BP1-PMS2P11, FLJ25758, NHEG1, IL4I1, IL1RAPL2, NCR2, LOC440028, TRIM67, POM121L12, TDRG1, ADAP2, GARIN3, EPOP, SLC50A1, CD40,
TFB2M, CACNG3, CLDN16, CORO6, TSACC, C3orf49, FKBP6, PDRG1, SEMA6C, SAV1, MMP25, CLCN7, MRPL33, TPCN1, KLRB1, TLL2, MS4A12, PPP1R14A, CSHL1, WWC2-AS2, TRAJ28, CLEC1B, PLSCR2, CDHR1, MACROD2,
PEA15, GKN1, AK8, AQP6, CDSN, FOLR2, SMPDL3B, ANO2, PICSAR, LOC100129098, ZFAS1, LOC339298, FGF18, CR2, NOL12, NPM2, C10orf62, ERFE, SMR3A, TRIM46, NIPAL4, SLC2A6, ENTR1, B4GALNT2, LOC100505650,
CEBPG, CASP14, NOP56, PF4V1, IL1R2, SLC17A3, CRHR1, CBLL2, NOX5, ERVMER34-1, SERPINB8, RBKS, RNF40, ZNF610, NPR1, HERPUD2

Low expression (336):
RAP1GDS1, CCS, BAD, DNAJC17, PAPSS1, HERC1, ACO2, USP35, TM9SF2, THEMIS, RBM4B, TGOLN2, TRAV12-3, COA1, ADPGK, H2AZ2, RBM14, GTF2I, ATP7A, MESD, MRGPRX1, SKP2, SENP8, ARHGAP36, LNPK,
ARL16, PI4KA, CDC40, DNAJC3, PDCL, HPF1, CDADC1, USP30, PPP2R5D, TM2D3, MAGEB18, METTL14, PANK4, SLF1, ZNF7, IFT122, UBR1, HNRNPDL, RAP2A, STARD7, RFX7, AKAP8, SCRN3, MFAP1, ATP6V1A,
ZNF587, MCM3AP, CYB5B, LOC100505776, USP37, ANKRD13D, IPO5, SAE1, CENPC, LEO1, CSK, PHF2, ENTHD1, CTDSPL2, MFSD11, CRKL, TBCD, TTTY10, FAM114A2, ARID1A, RAPGEF4, AP3B1, CEP85, ARPP19, ACOX1,
ATF2, POP1, PRRC1, RAB14, CDK5RAP2, TMEM126A, GCM2, SAFB, STIM2, LRRC14, ARGLU1-DT, LOC100506730, PREP, UNC45A, OSTC, RBX1, UBR7, COX7B2, SF3B1, INTS5, EBP, MRPL16, MCEE, COG3, SLC30A5,
NAA16, FN3KRP, PCDHB8, EIF4EBP2, HNRNPM, BUD13, ZCCHC4, TRA2A, SF3A1, CDH13, EWSR1, SUGP1, ZNF501, TARDBP, EED, CANT1, DNAJC3-DT, CCDC117, ABHD2, QRICH1, PDS5B, NCBP3, MRPS14, BICRA, MUM1,
STK40, MAPK6, KLHL27, RTN3, TECPR1, RPA1, RBM12, DHFR2, SON, RAB8A, IMP3, SRRT, TEDC2, THAP7, DCK, BBS4, PHTF2, BPGM, BLOC1S6, AGO1, AP2S1, CREBZF, LRRC28, OBI1, SLC25A40,
FGFBP2, ETFDH, TXNDC15, NUMA1, NUP85, PAXBP1, SEC61G, SRP14, PGGT1B, SFPQ, CPAP, STT3A, TLNRD1, CEPT1, SNX13, MANEA, KBTBD3, SELENOS, ABHD13, SPOUT1, MTFR1L, BAHD1, TGDS, USP8, SEC24D,
NMT1, HADH, NUDT1, XPO1, PSMA2, LIG1, MUC7, BTBD1, SRSF2, PRIM2, CCDC32, SLC12A1, IREB2, MTMR4, COXFA4, CEP152, DCAF7, ZNF227, ZNF34, PPP6R3, SKP1, CRYZL1, TFDP1, KBTBD7, ST7-OT4,
ELANE, COG7, ARHGAP35, SNIP1, ESS2, GABPB1, PSMA8, LINS1, TMEM218, GTF2A2, TSHZ1, TUBGCP4, TMEM9B, SYNJ1, WDR70, PSMD10, FRYL, GNAI2, ARHGAP11A, MORF4L1, RRM1, MLX, OPA3, CORIN, PGAP1,
KDM3B, CHSY1, DCUN1D3, GAPVD1, CASP2, AP1G1, UFD1, TNFRSF17, ERCC8, GINS2, SCP2, ATP5MC3, MIER3, TSLIG3C, ALYREF, AIP, MRPS11, GPATCH8, DKK2, ELF2, GRK2, MTMR12, ZNF513, WDR76, USP33,
IDH1-AS1, PIK3R3, NAA40, SHOC2, DHX8, MYPOP, SERF2, CCDC150, C8orf82, DCAKD, ELP4, CYP7A1, VPS28, RTF1, TUBGCP3, HSPA8, SIN3A, HNRNPA3P1, PSPC1, CREB3L2, VPS13C, B3GALT2, KBTBD6, PSMC3, DCUN1D1,
CCM2, KBTBD4, FBXW2, CHL1, BARD1, NDUFA6, NUDT9, PRNT, NDUFAF1, LSM3, ARIH1, CHST12, ZNF624, NPTN, BSDC1, SEC24C, SF3A3, SRP68, SUGT1P3, COMMD5, ST8SIA2, COPS7B, RAF1, PDSS2, EMSY,
BRIP1, CBFB, EFCAB7, H3-3B, MAEA, ASB15, LAMTOR3, TMEM101, NDUFC1, TUBGCP5, ICAM4, FANCL, GABARAPL2, HNRNPA3, HBS1L, SALL1, INTS4, SELENOT, FKBP14, PRR12, DPF2, UBE2N, RMDN3, GLCCI1, FBXW7,
LOC339803, LOC100507217, MATCAP1, PNRC2, RAPGEF6, MMP8, ZNF654, GBP6, RBM46, SNRNP40, CLPTM1L
